metal ion binding
Pseudomonas aeruginosa PAO1, Gene Ontology annotations

Binding to a metal ion.

Identifier: GO:0046872
Synonyms: metal binding
Parent terms: is a cation binding
Child terms with annotated genes: magnesium ion binding (99); calcium ion binding (7); alkali metal ion binding (5); lead ion binding (1); transition metal ion binding (197)
Aspect: molecular function
Evidence codes: IBA biological aspect of ancestor; IEA electronic annotation

Genes annotated directly (4):
- groES (co-chaperonin GroES): enables, IBA
- gshA (glutamate--cysteine ligase): enables, IBA
- PA5209 (hypothetical protein): enables, IBA
- rpe (ribulose-phosphate 3-epimerase): enables, IBA; IEA

Genes annotated directly: enables, IEA (125):
PA0069 lytB PA2140 PA2625 ddlB PA4458 PA2630 hisD PA0372 sodB kynA pqqE PA3689 gshB PA0990 rubA2 PA0242 pppA fdnH metH PA5498 PA1991 PA3920 atuF moaA1
recR carB mutY PA3470 PA1345 PA0975 PA5474 PA1327 PA1683 PA0386 PA4673 PA0661 sucC purD moeA1 PA1673 ddlA PA5081 PA2407 gloA2 rubA1 PA2410 PA4620 gbuA PA5176
PA0401 PA4916 PA1881 PA2748 PA3377 PA4943 gloA PA1602 purT PA3690 moaA2 PA1146 PA5186 PA4430 PA1169 guaB PA2379 hemB PA4358 PA1782 rimK PA1766 PA3755 PA2692 PA4334
glcF PA4949 xdhA PA2993 PA1944 PA3460 PA1823 liuD pgm aspP PA2172 PA1931 PA5436 pauA gloA1 PA0809 cioA moeA2 PA4978 nrdG nirJ PA1298 sodA PA0494 purK
PA4400 PA0371 PA2769 surE prlC iscR PA3180 PA2956 dxr PA4333 PA1549 pqqF PA3520 gpuA pepA PA1400 accC PA3023 PA3175 stp1 betB pdxA map PA3088 PA3754

Further genes annotated to more specific terms (268):
fdhE, PA5178, rne, PA3767, tufA, panB2, PA5023, napA, pykA, PA3506, ackA, uvrA, htpX, PA3768, PA3982, hutI, dgt, ribB, iscU, plcB, PA5547, coxB, PA1125, hmgA, thiC,
adhC, bfrB, bioD, glmU, pcpS, gltX, ureA, PA0468, PA1192, nuoI, PA2035, dksA, alaS, PA4515, cueR, PA0147, prpB, PA2807, eno, prs, folE2, PA3679, selD, icd, np20,
PA3306, PA0279, PA4577, fdhA, pcoA, PA4097, pilY1, PA0976, exaA, ileS, metE, PA4536, PA0541, ftsH, pdxY, PA2839, PA2831, PA4875, murE, PA2158, PA4960, PA4619, lysS, rnhB, PA4359,
dxs, mtnC, thrH, ppa, rpoC, ureF, aprA, pheS, PA4191, dnaG, cycB, upp, rpmJ1, mdlC, glnE, ispG, nuoB, pnp, PA3054, catA, PA2215, azu, PA4604, PA2102, ruvC,
vanA, fda, dapD, nosZ, poxB, PA4368, PA2119, qor, PA5181, pcaG, PA5148, PA4676, cc4, glcB, PA2108, PA1847, cysQ, ptrB, PA4872, algC, PA0529, PA4621, obg, ureD, putP,
PA2083, PA0487, rnt, cyoA, PA4883, priA, PA1600, purF, PA1897, pykF, ilvI, PA2275, PA1417, ppc, aroK, PA0702, PA4870, PA4530, gcl, antA, cysS, PA2188, dut, aruE, ribD,
oprF, PA1792, PA1189, PA2683, PA2475, leuA, accD, clpX, pepN, mgtE, rlmD, PA2602, PA3247, pepP, mutM, PA0310, kynB, PA4425, ilvD, PA0665, PA3596, PA0962, PA2266, PA1218, PA2499,
ccoP1, gbcA, pcoB, PA1005, PA2827, PA0486, PA4928, PA5536, nrdB, pcaH, PA1894, PA2482, dnaJ, rnhA, PA1521, PA3331, xdhB, PA4153, PA3567, PA0639, purA, pyrC, PA1684, phnX, fur,
glmM, PA4724, adhA, kdpA, kdpB, PA0820, PA4172, xthA, PA4107, dapE, PA0134, fbp, folE1, pheT, pvcD, thiE, hisI, metK, ureG, PA4880, bioB, nirM, hpcB, cynT, cca,
PA1089, PA3022, PA5275, xylX, PA2945, trpD, acnA, PA2229, PA4645, cyaB, gcp, phhA, bfrA, PA1865, ilvC, ada, ribA, catB, czcB, PA0102, PA4180, crc, ureE, PA0107, pyrE,
uppS, PA5532, PA1933, PA5491, dinB, PA2452, thiL, recB, ureC, PA0006, PA1873, PA1598, PA0148, PA3808, nrdR, leuB, PA5328, aruI
